Organism: Xenopus laevis
Source: Alliance of Genome Resources disease annotations
Evidence codes: IEA electronic annotation

Associated genes (2):
- fadd.L (Fas associated via death domain L homeolog): implicated via orthology, IEA based on FADD (Hsa)
- fadd.S (Fas associated via death domain S homeolog): implicated via orthology, IEA based on FADD (Hsa)

Disease: immunodeficiency 90
A primary immunodeficiency disease that is characterized by infancy or early childhood with recurrent fevers and bacterial or viral infections associated with central nervous system symptoms, including irritability, drowsiness, variable seizures, and white matter abnormalities on brain imaging and that has material basis in homozygous or compound heterozygous mutation in the FADD gene on chromosome 11q13.
Identifier: DOID:0061060
Synonyms: FADD deficiency; FADD-RELATED CONDITION; FADD-RELATED IMMUNODEFICIENCY; IMD90; immunodeficiency 90 with encephalopathy, functional hyposplenia, and hepatic dysfunction; INFECTIONS, RECURRENT, ASSOCIATED WITH ENCEPHALOPATHY, HEPATIC DYSFUNCTION, AND CARDIOVASCULAR MALFORMATIONS
Parent terms: is a autosomal recessive disease; is a liver disease; is a primary immunodeficiency disease; is a Cardiovascular Abnormalities; is a brain disease
